# PTPN1

Organism: Homo sapiens
Source: Harmonizome dataset Pathway Commons Protein-Protein Interactions
Set type: interacting protein
Association: protein-protein associations from low-throughput or high-throughput protein-protein interaction data
Measurement: association by data aggregation

protein tyrosine phosphatase, non-receptor type 1. The protein encoded by this gene is the founding member of the protein tyrosine phosphatase (PTP) family, which was isolated and identified based on its enzymatic activity and amino acid sequence. PTPs catalyze the hydrolysis of the phosphate monoesters specifically on tyrosine residues. Members of the PTP family share a highly conserved catalytic motif, which is essential for the catalytic activity. PTPs are known to be signaling molecules that regulate a variety of cellular processes including cell growth, differentiation, mitotic cycle, and oncogenic transformation. This PTP has been shown to act as a negative regulator of insulin signaling by dephosphorylating the phosphotryosine residues of insulin receptor kinase. This PTP was also reported to dephosphorylate epidermal growth factor receptor kinase, as well as JAK2 and TYK2 kinases, which implicated the role of this PTP in cell growth control, and cell response to interferon stimulation. Two transcript variants encoding different isoforms have been found for this gene. [provided by RefSeq, Jul 2013] (NCBI Entrez Gene Database, 5770)

Genes (1173):
CAPRIN1, LYN, RABL2A, EIF2B1, YIF1A, VTA1, CDK11A, RAB20, HAUS1, NEDD1, PGRMC1, GCN1, NUP93, YWHAE, UCHL3, PPP1CB, NLRX1, BLOC1S2, COMT, EXOC2, EXOC3, ANXA7, SNX17, SLC7A5, ATG3,
SNAP29, MAP1S, COPB1, ALDH3A2, IFNA17, TXNDC5, CAPNS1, UBC, PIK3R4, ITGA2, RDH11, NAPG, PCDHGA11, CAP1, CAB39, TPI1, GLYR1, TM9SF1, DHCR7, BCAR1, SYNE2, PHGDH, NSF, PLEKHA2, VPS35,
RALA, MYO6, PCDHGA8, TUBB4B, HTT, CLIC1, ERBIN, SLC3A2, COPE, DYNC1I2, TBC1D15, RPS6KA4, PLS1, EPHX1, SYNJ2BP, MYC, KLHDC2, PCDHA11, PCDHGB7, AHCY, MED20, TMED9, ACADVL, STAMBPL1, RAB33B,
BET1, OSBP, HK1, HGS, ARHGAP18, EIF2B4, MDN1, PSAP, CD44, CTTN, FLNB, ARL8A, HLA-C, RAB3GAP1, SLC30A9, KNTC1, CCDC50, LRP10, FUBP1, PPP6C, IFNA7, PCDHA8, CRKL, SRPRB, PCDHA13,
SMC2, PIAS1, LAMTOR3, CSNK1D, TYK2, NIPSNAP1, ATF2, AP3M1, MYL6, APBB1IP, PRKCA, ARHGAP1, GRTP1, TRPV6, DCHS1, PCDHA6, RAP1A, VAMP3, PCDHB15, TSC1, PCDHB1, FAF2, RAP1B, ACSF2, ASAH1,
CCT3, CELSR1, VIM, GNPAT, EEF2, HBA2, HECTD1, TPX2, RABAC1, TLN2, RAB1A, AGK, SELENBP1, UNC93B1, TUFM, P4HB, CNPY3, CLCN7, PKN2, PPP1R7, ARAP3, AP1M2, SHB, LEP, SFXN1,
GOLPH3, PCDHGB1, SMC4, PDIA4, POLR2A, STK39, VCP, CHEK1, EPS8L2, SPC25, CYB5R3, PLEKHF2, PGAM1, GNAI3, RACGAP1, WASHC2A, GOLGA2, PCDHAC1, CLASP2, RMND1, REPS1, COPA, PDCD6IP, GDI2, TOMM70,
PHB1, VPS18, STX7, SPRY2, IFNA8, ERGIC1, TMED10, PRDX3, MED27, AKAP8L, PRKAR2A, NDUFS2, RACK1, CHMP2A, NUP210, ARFGEF2, CAD, IFNAR2, RUFY1, CDH5, NIBAN2, FN1, SLC25A3, MED14, GAPVD1,
CYC1, CAPN2, TSG101, AP2B1, SMC1A, CYP51A1, PPIB, STEAP3, STK38, PTP4A1, MAPK7, CPNE3, ITGB3, CENPV, ATP1A1, GPAT4, YWHAG, SNX13, PCDHB12, PITPNB, FDFT1, ACTA1, ARFRP1, CDH23, KIF4A,
TMX1, BIN1, MYDGF, ATP6V1G1, PTGES2, ASS1, GOLPH3L, CISD2, LMO7, CNN2, ACTN4, ARHGEF1, CELSR2, SMAD4, TMEM161A, ATP5F1C, BCR, IGF1R, TBC1D4, VPS45, B3GNT1, DNM1L, OSBPL8, PPP2R2A, GNAI1,
VPS26A, ACSL1, AUP1, SCCPDH, IFNA16, HOOK1, LAT, TEC, RANBP1, PCDH11X, NRAS, MET, IFNA6, SLC25A33, DNAJA2, COMMD3, MED23, RFC3, SLC4A1, CPLX1, ATP2B4, CAPN1, RAB23, TP53BP2, GSTP1,
GLRX, VPS36, STAG1, EXPH5, RAD23B, LMBR1, GNAQ, SNX3, MDH2, ANKRD11, DGKQ, KIF11, IMMT, STOML2, TBCD, PKM, CHP1, CLTA, DCTN2, LPCAT1, CLN5, DOCK6, MED13L, SEL1L, GRB2,
FLII, SPAG5, CCND1, COP1, MED26, ASPSCR1, PMF1, EGFR, ACTR2, APMAP, DYNLL1, ATAD3B, SNX12, S100A10, LAMP2, PRKCG, RIN1, ATG5, ACTA2, HSP90AA1, ANXA3, RSF1, CLPB, ESYT2, TRAPPC3,
PIN1, ACAP2, HNRNPU, MARK2, ATP6V1C2, HACD3, LAMP1, RSU1, HEATR1, RAC1, JAK2, SGK3, VPS51, MYOF, DYNLRB1, RAB4A, EXOC1, ATP4A, SCO2, SEC61G, ANXA1, KRT18, SCFD2, PCDH11Y, MAPRE1,
MAP2K4, ANXA6, PCDHGA6, DUSP3, CADPS2, MED9, SFT2D3, PYCR2, BNIP1, ERP29, CHMP1A, PCDHB7, CSF1R, TRAFD1, BAIAP2, DPM1, ATP6V0D1, USP9X, EIF2B2, ARFGEF1, RPL3, ZMPSTE24, RPS6KA1, STAM2, HIP1R,
PCDHGA1, FH, ABR, CLK1, TRAP1, PLA2G4B, IFNA21, TRRAP, DDB1, WDFY1, CCNC, RAB1B, SNX7, PITPNM1, SLC25A12, STAT2, ABI1, CDH8, NME2P1, PCDHGB4, UBE3C, DTNBP1, SEPTIN2, DHRS7B, YKT6,
HAX1, UNC45A, RAB25, PLEKHA7, VASP, YME1L1, IFNA4, HLA-B, ATP5PO, PITPNA, SHD, PCDH9, GADD45GIP1, MED8, KPNA2, CRK, OSBPL10, ARF6, HUWE1, MED25, GRPEL1, CALU, PTPN6, LRCH4, ROS1,
RANGAP1, ITGB4, PDGFRB, RIC8A, MAP2K2, TRIM28, KLC2, ELMO3, IFNGR1, CERS1, DNMBP, STARD5, VAV2, GPRC5A, DES, IL1B, RAB9A, ARAP1, INS, TAOK1, PDS5A, IRS1, TBC1D9B, FLOT1, PTOV1,
ERO1A, VPS4A, VAPA, ATP2A3, CLK2, ARCN1, PTPN9, VPS33B, TBC1D1, GAA, TOR1AIP1, XPO7, RHOT1, RAP2B, EPS8, STX3, PHLDA3, CDK4, PDIA3, HADHA, NTRK3, LANCL1, CDH7, ARL1, GNAI2,
OAT, DOCK1, KRT7, RAB2B, UHRF1, ANKFY1, SNPH, VPS4B, PDS5B, TAP1, LEPR, TUBA1C, PCTP, CDH15, GOLIM4, RAB7A, PRKDC, KLC1, PLEKHA1, HSPB1, ANXA9, RTN3, ECSIT, MAPK13, CDH16,
STX18, FSCN1, AP3S1, IQGAP3, CDHR2, FGA, PCDH12, NSMCE3, SRC, IPO8, SRP72, HSP90B1, PPT1, ANXA5, SMAD2, DNAJB12, RUVBL1, FRMPD3, NACA, PCDH7, ATP6V1H, SNX6, ITGB1, HNRNPH1, PACSIN2,
KIF2A, FGD3, SAR1A, TNPO1, MARCKSL1, ACTC1, SNX2, ESR1, RAB18, VPS25, RAB3GAP2, SEC23A, HAUS3, RABL6, SPTBN1, PFN1, NOMO1, AGPS, COG3, GNB1, SPECC1L, ARHGEF26, ANXA11, COLGALT1, KHDRBS1,
TRIM24, MED24, CDH19, DDX39B, PCDHA4, SCAMP1, NEK6, FAT1, COG4, PCDHGC4, SCP2, CLPTM1, RAB5A, ARAF, CDC5L, ATP6V1D, ERGIC3, GM2A, SLC2A1, SEPTIN7, STX16, HSP90AB1, STT3A, MOB1B, ENO1,
ERLIN1, EPB41L2, CDH18, EHD4, RHOA, XPOT, XPO5, ATG7, ZW10, CHD4, ESYT1, TAP2, NCLN, S100A2, SERPINH1, PCDHGA2, MARCKS, AP1S1, LEMD3, PLA2G4A, PPP2R1B, PCDHGB2, ZWILCH, TNK1, STT3B,
RTN4, LGR5, KIF5B, DST, COG5, ILK, GAPDH, TXLNG, AIDA, YWHAZ, TPM4, SEPTIN9, MOSPD2, PSMC6, PDZD8, ATP6V1A, EPHB2, GALC, PCDHB6, RAB5C, PCDHB13, CDH9, CLTC, CDH4, ARL2,
VDAC1, OSBPL3, PHLDA2, RAB17, EMD, NOP58, EEF1D, CSNK2A2, RPS6KA3, RANBP17, SCARB2, LGMN, VAMP7, PDCD6, PCYOX1, PGRMC2, WASL, FNBP1L, CDH13, PCDHB8, SCAMP3, VAC14, ARHGAP35, PRKAA1, TPM1,
IQGAP2, MED29, FAT3, TRAPPC5, TOM1, ACSL3, CCT2, SKP1, PPIA, SEC61B, YWHAB, BCAP31, RASL11A, SNX8, ATP5PB, GBF1, MTDH, PXN, PDCD4, CHMP5, EXOC8, LRPPRC, PIK3CA, NUDC, ARHGAP8,
BAZ1A, IFNA14, STARD7, ZFYVE1, CDIPT, KIFC1, DYNC1LI1, SNAPIN, ERLIN2, RHOC, RAB6A, USE1, IFNA10, MED17, DHRS7, ABL1, ATR, MCM2, TLN1, URGCP, HSD17B12, LSG1, RAB14, BLOC1S1, PLIN3,
MAP2K3, MAPKAPK2, NEDD8, STX12, STX5, PCDHB2, EIF5A, RAB11A, SH3GLB2, RAN, PSMD2, PPP2CA, ZWINT, NKIRAS2, AP2M1, SH3BP1, STXBP3, PPP4R3A, CDC42, CSNK2A1, SH3GL2, PSTPIP1, ITGA2B, RDH13, ACTB,
SH2D3A, VPS33A, IPO7, RRAS2, NAPA, GHR, CHMP1B, VWF, EPHA2, SLC25A5, SNX1, RAB10, TGFBRAP1, KRT8, MAPK8IP3, PTK2B, CIB1, GOPC, FGB, RIMS1, RAB8A, PCDHA2, HADHB, ACOT11, MVP,
PCDHB14, SEPTIN11, PCDHA12, LRBA, PCDHB16, KLC4, KIF1A, PPP5C, ARHGAP17, TACSTD2, GNAS, SRP68, RRAS, ARF1, PCDHA1, SNF8, RAB5B, RAI14, SPTLC1, GBA1, MTOR, STAT5B, ADAM10, TJP2, STAT6,
DIDO1, ARL6IP1, PIK3C2B, COPG1, VAPB, CYCS, SMC3, PPM1B, TUBA1B, SEC22B, ATP6V1E1, CDK19, MAPKAPK3, DOK1, STAT3, ARHGEF10L, RHOT2, ZFPL1, PCDHB4, PCDHGA3, RAB35, PPP1CA, PDGFB, VPS28, ROCK1,
WASH2P, PGK1, CDH22, CANX, KIF20B, DYNC1H1, PCDHA5, CDC42BPG, ATP6V1C1, PSEN1, ACTBL2, GSK3B, ILKAP, GOLT1B, TPM3, MYH9, RAB13, ACSL4, SCFD1, CCT4, VTI1A, RB1, PCDHA7, PRKAB1, SHMT2,
STAT1, LETM1, GTPBP1, EPB41L5, PPM1A, CSNK1A1, NCSTN, IFNA5, CTNND1, SCAMP4, STX17, CDC42BPB, VPS52, IFNG, PCDHGC5, MAPK14, OXSR1, CDC23, CELSR3, PHB2, NAGLU, PCDHGA12, IFNA2, NAAA, NUP205,
PLEKHA5, TTC19, TFRC, RIF1, IQGAP1, HSPD1, EPS8L3, MAD2L1, AP3D1, SNTB2, SYK, VPS11, ILF3, DCTN3, MVB12A, GLUD1, POLR2B, CSF1, NOX4, CDH17, TAF1, LDHB, TAGLN2, AP2A1, GOSR1,
CDC42SE2, CDHR1, WASF2, BSG, HGF, EPOR, CDK5, OSBPL11, GNB2, TM9SF4, PCDHB10, TUBGCP2, CDH3, ATM, SCYL1, SQOR, STAT5A, VIPAS39, NTRK2, PCDH20, TJP1, HSPA8, FERMT1, FANCD2, ADRM1,
CTNNB1, VAMP8, SACM1L, VDAC2, VPS16, PLEKHH1, SUMO1, PICK1, PLEC, MAX, DNM2, APPL2, GIGYF2, AP2A2, BLOC1S5, AKT1, PLEKHG3, LTK, TTI1, MED13, XPO4, RAPGEF4, BCAP29, PCDH19, SFT2D2,
ARHGEF2, TIMM50, FAT2, ARF4, TRIP13, ANXA4, WDFY3, TRAPPC4, GDPD1, ACTG2, CDH20, TELO2, SNX4, MCAT, IPCEF1, PCDHAC2, STX4, EHD1, IFNB1, LDHA, ARL15, CTSA, PRKAG1, WLS, PCDH15,
PRAF2, PCDH10, ATP5F1B, STAM, CIP2A, CDH2, INSR, STIP1, DYNC1LI2, PCDHGA5, XPO1, GLS, CDH1, USH1C, PIKFYVE, IFNAR1, TBC1D17, IRF9, NEK9, PCDHA9, CDH10, RBX1, PCDHB11, SNX27, NSDHL,
RINT1, AKT1S1, ATP5F1A, CS, PCDHA10, NRBP1, PGAM5, LIN7C, AIFM1, EXOC4, CDH12, CACYBP, SPTLC2, PRKCD, ARL8B, PCDHGB6, EXOC5, ACTG1, RAB19, LRRC59, TXLNA, AHNAK, SEC61A1, VPS29, CALM1,
TMED1, TNFAIP8, CDH24, PCDH18, RABEP1, NUP50, ATAD3A, GNA11, CHMP6, MED15, SCAMP2, SUCLA2, JAK1, RAB11B, FGG, VPS39, MAPK3, MTX1, MAPK8, PLEK2, SFN, IST1, VPS37B, ANXA2, SH3GLB1,
FER, SIGMAR1, LMAN2, NTRK1, PPP1R9B, COPB2, PRDX5, PTK2, PCDHA3, PCDH1, EIF2B3, TIMM9, IFNA1, HSPA1B, NF1, CHD3, SEC31A, NEU1, ATP6V0C, BLOC1S6, CUX1, CKAP5, DIAPH1, AHSG, CPNE1,
VDAC3, ALDOA, CCT5, SNX15, ACTN1, SEPTIN14, PPIF, USO1, GOLGA7, HSPE1, UQCRC2, ERGIC2, FIG4, BAZ1B, HCFC1, DDOST, TBC1D10B, GRIPAP1, PIK3R1, TCP1, DNAJA1, AP1G1, RAP1GDS1, RPL14, VAT1,
DGKK, MYO7B, HOOK2, TXN, TAOK3, ERBB3, CLPX, GLUD2, CDK1, BLOC1S4, MED4, CDH6, NDUFS3, AFG3L2, CLCC1, PCDHGA10, WRNIP1, GOSR2, TUBB, NFKBIA, PCDHGA7, HM13, ULK3, ATP1B3, HIP1,
RABL3, SNX14, RALB, RAB43, CAV1, NF2, WASHC4, SEPTIN10, RAB21, COPZ1, WASHC5, MAPK1, CFL1, PCDHB5, RHOF, ATP6V1B2, PCDHB3, SWAP70, SDF4, SNX5, PCBP1, BASP1, CSTF1, CALR, ANAPC7,
PCDH8, S100A11, DOP1B, AP3B1, EGF, IFNGR2, RMDN3, MON2, VRK1, SLC25A13, EXOC6, FAR1, FGD4, USP8, ITPK1, RHOG, RPN1, RHEB, MOGS, ATP2A2, PCNA, RPS6KA5, EIF2B5, HSPH1, CDH11,
STARD10, STXBP2, MED16, RAB2A, BCCIP, SNX9, YWHAQ, RHOB, PCDHGC3, EXOC7, DDX20, PLK1, DLD, MED12, DOCK5, UQCRC1, EIF2D, CASK, NCAPG, GANAB, ARL5A, SNAP23, SEPTIN8

Link: http://www.ncbi.nlm.nih.gov/gene/5770
